# peroxisome biogenesis disorder 5B

Organism: Mus musculus
Source: Alliance of Genome Resources disease annotations
Evidence codes: IEA electronic annotation

A peroxisomal biogenesis disorder that is characterized by the overlapping phenotypes of neonatal adrenoleukodystrophy and infantile Refsum disease and that has material basis in homozygous or compound heterozygous mutation in the PEX2 gene on chromosome 8q21.

Associated genes (1):
- Pex2 (peroxisomal biogenesis factor 2): implicated via orthology, IEA based on PEX2 (Hsa)

Identifier: DOID:0081434
Synonyms: PBD5B
Parent terms: is a autosomal recessive disease; is a peroxisomal biogenesis disorder
